Organism: Drosophila melanogaster
Source: FlyEnrichr library GO Biological Process GeneRIF
Set type: genes linked to the term through PubMed papers that mention both

Genes (13):
Ptp69D, Sac1, Hipk, dpp, rst, bsk, toy, ey, wg, sdk, 192347, hb, Lar

Gene list: retinal metabolic process (GO:0042574)
